Gene list: mmu-miR-19b-3p
Species: Mus musculus
Database: Enrichr library miRTarBase 2017
Set type: experimentally supported targets of a microRNA
Resource: http://mirtarbase.mbc.nctu.edu.tw/

Genes (310):
2510039O18Rik, Abcg1, Abhd10, Abi2, Abl2, Acadm, Actn1, Acvr1b, Adam11, Adam23, Adcy1, Adcyap1r1, Add3, Aff4, Agap1, Agfg1, Aicda, Akap7, Aldh3a2, Amz2, Ankib1, Ankra2, Ankrd26, Ap3s2, Arap2,
Arel1, Arf3, Arhgap21, Arid4b, Arl6ip1, Arpc3, Asxl3, Atf2, Atp10a, Atp2a2, Atp2b2, Atp6ap2, Atp6v1b2, Atp8a1, Atpsckmt, Atraid, Avl9, B3galnt1, B4galt6, Btbd7, C17ORF75, C1galt1, Hpca, Cadm2, Cadm3,
Camk2n1, Camkk2, Camsap2, Caprin1, Cav1, Cblb, Cbln2, Ccser2, Cdc50a, Cds1, Cep120, Chrna7, Chrnd, Chst1, Clock, Cltc, Cmtm6, Cnksr2, Cnot1, Cnot6, Cnr1, Cox5b, Csmd1, Daam1, Dcbld2,
Dennd5a, Diras2, Dock4, Dpp6, Dpysl2, Drd1, Dsel, Efnb2, Eif4g2, Enc1, Enpp4, Enpp5, Entpd7, Eogt, Hlf, Ercc6, Etnk1, Etv5, Ezh1, Fam20b, Fat3, Fbxo8, Fem1b, Fgfr1op2, Fkbp1b,
Flvcr2, Fndc3b, Foxo3, Furin, Fzd6, Gadd45a, Gja1, Gja3, Gmeb2, Gmpr, Gnai1, Gng12, Golt1b, Gpcpd1, Gpr155, Gramd1b, Grb10, Grin3a, Gtf2i, Hecw2, Heg1, Hif1an, Hipk3, Hmgcll1, Hprt1,
Hs2st1, Hycc1, Igfbp3, Ilf3, Inhbb, Itga6, Jtb, Kcnab3, Kcnj10, Kdm2a, KIAA0355, Kif21a, Kif21b, Klf7, Kmt5b, Ldhb, Ldlr, Ldlrad4, Lemd3, Lhfpl2, Lman1, Lnpep, Lonrf1, Lrp11, Maco1,
Maml1, Map3k1, Map3k12, Mid2, Mink1, Msantd4, Mtcl2, Mtcl3, Mtmr12, Myh9, Mylip, N4bp1, Naa50, Nap1l3, Nbea, Ncald, Ndfip2, Neurod1, Nfia, Nfya, Nhsl1, Nipal3, Npnt, Npy2r, Nrarp,
Nsd3, Nsg2, Nudt11, Oprl1, Pak3, Pakap, Pank1, Papss2, Paqr8, Parg, Pde7b, Pea15a, Phf3, Phtf2, Pianp, Pigl, Pik3r3, Plagl2, Plpp3, Pnisr, Ppp2r2a, Ppp2r5e, Pros1, Prrc2c, Prrg3,
Prune2, Psme4, Pten, Rab11b, Rab21, Ralbp1, Ralgps1, Rapgefl1, Rasgef1a, Rasgrp1, Rassf8, Reps2, Ric3, Rin2, Rnf11, Rnf111, Rnf128, Rnf167, Rnf216, Rnf38, Rnf44, Robo1, Rph3a, Sack1d, Sall3,
Scamp5, Sema5a, Sgcb, Sh3d19, Sh3rf3, Shank1, Skil, Slc17a7, Slc24a2, Slc24a3, Slc35b4, Slc35f1, Slc35f3, Slc36a1, Slc6a8, Slc7a5, Slc9a2, Slitrk5, Smarca2, Smoc2, Snap25, Snip1, Sntb2, Snx27, Snx30,
Socs6, Sp1, Srebf2, Sstr4, St8sia3, Stam, Stard13, Stat1, Stim2, Stk35, Syt1, Syt11, Tbc1d12, Tbc1d23, Tef, Tet2, Tgif1, Timp2, Tm4sf1, Tm9sf3, Tmem179, Tmem245, Tmem25, Tmod2, Tnip1,
Tnks, Tnpo1, Tnrc6b, Trappc10, Trib2, Tspan2, Tspyl2, Ttc3, Ttc39b, Ttyh3, Tub, Txnip, Ube3b, Ubl3, Ubr4, Ubxn4, Usp33, Vcf1, Vcpip1, Wnk1, Wnt1, Xxylt1, Ywhab, Zcchc2, Zeb2,
Zfp41, Zfp521, Zfp800, Zfpm2, Zhx3, Zkscan1, Zmym2, ZNF275, ZNF597, Znfx1
